Relations of Homo sapiens DEFB123 in MSigDB transcription factor motif sets, through Pathway Commons

DEFB123 has its expression controlled by TCF3.